Organism: Homo sapiens
Source: Enrichr library PFOCR Pathways 2023
Set type: genes read from a pathway figure of a published paper
Resource: https://pfocr.wikipathways.org/

Genes (14):
WIF1, MDM2, DKK1, TAB1, BCL9, TCF4, AXIN2, SFRP1, PIN1, CD44, ILK, NLK, APC, MMP7

Gene list: PMC6493027 F2
Study: PMC6493027
